Organism: Homo sapiens
Source: Harmonizome dataset CTD Gene-Chemical Interactions
Set type: chemical
Association: gene-chemical associations by manual literature curation
Measurement: association by literature curation

Genes (26):
BID CASP3 CASP8 CASP9 CCND1 CDK1 CDKN1A CDKN1B CYC1 DNMT1 FABP4 HDAC1 IL1B LRP2 MAPK8 MECP2 NCOA1 NFE2L2 NFKB1 NFKBIA NR1H4 NR1I2 NR1I3 RELA TNF
VDR

Set: pregna-4,17-diene-3,16-dione
Link: http://ctdbase.org/detail.go?type=chem&acc=C023617
